Large foramen magnum
Homo sapiens, Human Phenotype Ontology gene annotations

An abnormal increase in the size of the foramen magnum.

Identifier: HP:0002700
Synonyms: Big foramen magnum; Dilation of foramen magnum; Enlarged foramen magnum; Wide foramen magnum
Parent terms: is a Abnormal foramen magnum morphology

Genes with this phenotype in their diseases (6):
- CREBBP (CREB binding lysine acetyltransferase): Rubinstein-Taybi syndrome due to CREBBP mutations (OMIM:180849)
- EP300 (EP300 lysine acetyltransferase): Rubinstein-Taybi syndrome due to CREBBP mutations (OMIM:180849)
- FLNA (filamin A): frontometaphyseal dysplasia 1 (OMIM:305620)
- GPSM2 (G protein signaling modulator 2): Chudley-McCullough syndrome (OMIM:604213)
- RAB23 (RAB23, member RAS oncogene family): RAB23-related Carpenter syndrome (OMIM:201000)
- RUNX2 (RUNX family transcription factor 2): cleidocranial dysplasia 1 (OMIM:119600)
